GO term: Scc2-Scc4 cohesin loading complex
Species: Macaca mulatta
Database: Gene Ontology annotations
Description: A eukaryotically conserved heterodimeric protein complex (comprising adherin and the chromatid cohesion factor MAU2/Scc4/Ssl3) required for the loading of a cohesin, complex onto DNA.
Identifier: GO:0090694
Synonyms: Mis4-Ssl3 cohesin loading complex
Parent terms: is a SMC loading complex
Aspect: cellular component
Evidence codes: IBA biological aspect of ancestor; IEA electronic annotation

Genes annotated directly (2):
- MAU2 (MAU2 sister chromatid cohesion factor): part of, IBA; IEA
- NIPBL (NIPBL cohesin loading factor): part of, IBA; IEA
